OIP5-AS1 (Homo sapiens): relations recorded in curated interaction databases

OIP5-AS1 interacts with HNRNPH1 (BioGRID) [PMID 26760575].